PID_TNF_PATHWAY
Rattus norvegicus, MSigDB C2, Enrichment Map gene sets

Note: members projected from human orthologs

Genes (41):
- Adam17 (ADAM metallopeptidase domain 17)
- Bag4 (BAG cochaperone 4)
- Birc2 (baculoviral IAP repeat-containing 2)
- Birc3 (baculoviral IAP repeat-containing 3)
- Casp8 (caspase 8)
- Cav1 (caveolin 1)
- Chuk (component of inhibitor of nuclear factor kappa B kinase complex)
- Cyld (CYLD lysine 63 deubiquitinase)
- Fadd (Fas associated via death domain)
- Ikbkb (inhibitor of nuclear factor kappa B kinase subunit beta)
- Ikbkg (inhibitor of nuclear factor kappa B kinase regulatory subunit gamma)
- Madd (MAP-kinase activating death domain)
- Map2k3 (mitogen activated protein kinase kinase 3)
- Map2k7 (mitogen activated protein kinase kinase 7)
- Map3k1 (mitogen-activated protein kinase kinase kinase 1)
- Map3k3 (mitogen activated protein kinase kinase kinase 3)
- Map3k7 (mitogen activated protein kinase kinase kinase 7)
- Map4k2 (mitogen activated protein kinase kinase kinase kinase 2)
- Map4k3 (mitogen-activated protein kinase kinase kinase kinase 3)
- Map4k5 (mitogen-activated protein kinase kinase kinase kinase 5)
- Nfkb1 (nuclear factor kappa B subunit 1)
- Nrk (Nik related kinase)
- Nsmaf (neutral sphingomyelinase activation associated factor)
- Prkci (protein kinase C, iota)
- Prkcz (protein kinase C, zeta)
- Rack1 (receptor for activated C kinase 1)
- Rela (RELA proto-oncogene, NF-kB subunit)
- Rffl (ring finger and FYVE-like domain containing E3 ubiquitin protein ligase)
- Ripk1 (receptor interacting serine/threonine kinase 1)
- Smpd1 (sphingomyelin phosphodiesterase 1)
- Smpd2 (sphingomyelin phosphodiesterase 2)
- Sqstm1 (sequestosome 1)
- Stat1 (signal transducer and activator of transcription 1)
- Tab2 (TGF-beta activated kinase 1/MAP3K7 binding protein 2)
- Tnf (tumor necrosis factor)
- Tnfrsf1a (TNF receptor superfamily member 1A)
- Tnfrsf1b (TNF receptor superfamily member 1B)
- Tnik (TRAF2 and NCK interacting kinase)
- Tradd (TNFRSF1A-associated via death domain)
- Traf2 (Tnf receptor-associated factor 2)
- Txn1 (thioredoxin 1)
